Organism: Homo sapiens
Source: Enrichr library Achilles fitness
Set type: genes whose shRNA knockdown changes the fitness of a cancer cell line more than in other lines
Resource: http://www.broadinstitute.org/achilles

Fitness increased (153):
ADAM17, ADH1B, AGPAT3, AGTR1, AMY2B, ANAPC2, APOO, ARFGAP3, ARID1B, ATF7, BAZ2B, BCL9L, BIRC8, CBLB, CDC5L, CDKL3, CDKN1C, CETN3, CETP, CLCA4, CLSTN2, CLXN, CNNM4, CNTF, CPA4,
CRMP1, CSE1L, DLK2, DNTT, DYRK1B, EBAG9, EGLN2, ELMO2, EPS8, ESRRA, ETV7, EXOSC4, FAU, FBLN1, FBN2, FBXO9, FMNL1, FPGS, FURIN, FUS, GATA6, GUCY1B2, HIBADH, HLX, HMSD,
HNRNPA1L2, HNRNPH3, HSD17B11, HSDL2, IDH2, IGFBP5, IKZF2, ILF2, IRF2BP2, KCNJ8, KCTD3, KIF20A, KRR1, LILRA3, LIN52, LMO4, MAP2K6, MAP4K3, MBOAT7, MCTS1, METTL4, MLKL, MTHFD1L, NECTIN4, NES,
NFATC3, NGF, NPTXR, OCM, OPN5, OR52L1, OR56B1, OSTM1, PADI3, PARP6, PAX9, PDIK1L, PIK3R5, PLXNC1, PNPLA6, POLE, POLR3G, PPP4C, PRCC, PSMB3, PTEN, PTENP1, PZP, RAB21, RAB31,
RAB33A, RAB35, RAB5B, RABEP1, RANBP9, RARS2, RGL4, RGS1, RGS11, RGS17, RLF, RNASE8, RNF138, SCN2A, SCNN1G, SFXN2, SLC10A3, SLC10A4, SLC15A4, SLC2A4, SLC30A7, SLC30A8, SLC31A1, SLC35E4, SLC39A1,
SLC9A8, SLCO4A1, SMG6, SNRPE, SPINK2, SPRED2, SRY, STKLD1, STX1B, STX6, SUPT16H, SYT4, TBL3, TCEA1, TLX1, TPK1, TRIP10, TSSK3, U2SURP, VAMP7, VCP, WEE1, WNT4, ZFP36L1, ZFP91-CNTF,
ZKSCAN4, ZNF775, ZSCAN32

Fitness decreased (152):
SRRM2, SP1, PMF1-BGLAP, OR2L13, G3BP2, LARS1, GNE, VPS28, PRRG4, GRSF1, YPEL2, MYEF2, PRPF38B, LAMP1, GFPT2, ELL, INSM2, UCHL3, PRDM10, TCEA3, ZNF345, ZIK1, NDUFS7, RALBP1, CDC25B,
ABCC11, SRPRB, THOC7, EIF5AL1, VARS1, BCLAF1, POP7, TBX3, CAPZB, RBM47, PSMC3, DHX9, GAP43, PCDHGA10, PIK3CA, LOC731605, PNPT1, DHX30, TFCP2L1, DPEP2, MMP25, RHEB, NDUFS1, RAB23, EIF5A,
KMT2C, EHMT1, RAB22A, PDHA2, CCND1, ZNF579, SYT10, GRHL2, KDM1A, TEC, INTS4, SLC3A2, ERBIN, GPX4, DDX18, SRP19, TUBA3C, SEC62, SNAPIN, INTS4P1, CCL8, SET, SEC13, AHCYL1, SLC30A9,
EIF2S2, EIF4E, CDC37, POM121, RPS6, TUBB, CXCL1, FRMPD2B, LRPPRC, TDRD9, EIF4A3, CHD8, REXO2, WNK1, PRG2, NUP58, HNF1B, SUPV3L1, SNRPD2, RHOA, CARS1, UBE2J1, SMARCA4, BAAT, DLG5,
ACSM1, CNGB3, POM121C, MRPL38, PAFAH1B1, GTF3C1, PRKAR1A, KRT6A, SRSF7, NUP93, TOP1, SRM, ADSL, PCDH15, RING1, PSMC4, SPDEF, MED12, KAT2A, BGLAP, LIMK2, FIP1L1, GTF2F1, PSMD13, POLR2A,
NUP155, AKT1, ATP5PD, IP6K3, CIAO1, NUP98, EIF3E, TFAP2C, GTF2A1, MTOR, GPR143, PFN1, SLC25A3, SRGAP3, CYP2W1, ERBB3, GTF2A2, INTS4P2, EBNA1BP2, NUP54, PSMC5, TEAD2, FOXA1, AKT2, RREB1,
ZSCAN26, POLN

Set: BT474-breast
